Organism: Homo sapiens
Source: Harmonizome dataset GO Biological Process Annotations 2015
Set type: biological process

Genes (367):
SPACA3, FOXF1, SNX3, FGB, FGG, PACSIN2, LYPLA1, HIP1, SELE, GAB2, RACK1, ZFYVE16, LRRTM2, DKK1, RAB26, SYT17, NOD2, CCL19, CDK5, PTEN, SNX6, MAP2K1, SYN1, CRHR1, AAK1,
AXL, RIMS2, SPINK1, APOC1, ARRB1, C2CD5, IL1B, SEPTIN5, PINK1, AHSG, CACNA1H, GH1, SLC30A8, RPH3AL, ACTN4, CDK5R2, UVRAG, PLCB1, TOR1A, PICALM, SYT12, RAB40B, DOCK2, SYT5, IL1RAPL1,
HCK, VPS16, STX1B, DOC2A, STXBP5L, AP2S1, PRKAA1, SYT6, FERRY3, PRTN3, PPARG, SYT9, PRKN, F2RL1, CALY, ANXA2, STX18, TRPV6, RALA, PDCD6IP, HAP1, C2CD4A, RAB37, VAMP2, TRIM9,
STXBP2, IL13, CACNA1A, HNRNPK, MIB1, TC2N, C4BPA, RNF139, CNN2, ANKFY1, SFTPD, RAB10, USP6, SYTL2, CDH13, NLGN1, ABL1, VAMP7, LRSAM1, RAB9A, RAB4B, RIMS4, MAPK1, C4BPB, ABR,
VPS18, HMGB1, RAB33B, ITGAV, LGALS3, PTX3, ARRB2, SDC4, CBL, VPS4B, SGIP1, RAB4A, ALOX15, RASEF, HMOX1, GAS1, HGS, B4GALT1, TNK2, SYT16, VPS28, RAB2B, DAB2, GAS6, SYK,
NOTCH1, RAB3B, ITGA2, STX1A, SERPINE1, SRC, TBC1D4, WNT3A, MERTK, DNAJC13, SYT7, UNC13D, RAC1, CAV3, SORL1, VPS4A, ARF1, C2, SYT14, STXBP5, OPHN1, CD300A, TUB, TULP1, STX4,
SYT2, SNX33, C2CD4B, AKT2, CORO1A, ACSL3, SYTL5, PFN2, RABGEF1, CD63, SNX12, SCYL2, RUBCN, TBC1D5, DOC2B, EHD2, SYT1, LAMP1, RAB3A, YIPF5, RAB5C, PICK1, SYT3, OLFM4, BICD1,
ANGPT1, TSG101, SYTL4, SMAP1, NTF3, RAB15, VAMP8, ATXN2, PCSK9, RAB40A, LYPLAL1, LILRB1, NCKAP1L, ARF6, ZP3, ABL2, SAR1A, MTMR2, RAB11A, RAB12, NR1H3, BTBD9, ATP6AP1, CADPS2, MBL2,
TSC2, ZP4, INSIG1, RAB3C, CCL21, PKDREJ, CBLL1, BRAF, CAV1, NEDD4L, STAM, LRRK2, RAPGEF4, ADORA2B, GREM1, EHD1, SLC11A1, SYT8, UNC119, BIN1, SYTL3, SNX17, NRP1, RSPO1, MFGE8,
VPS41, VEGFA, TSPAN1, RPH3A, FES, SH3GL2, TNF, RINT1, VAMP4, WASL, UNC13B, SDC1, SNF8, MAGI2, GOPC, AZU1, NR1H2, FER, NAPA, VAMP3, ADORA3, AP1G1, RAB7A, CPLX2, PTPN23,
LYN, PRKD1, ADD1, RAB21, RAB40AL, CD14, RAB11B, RAB27B, PLB1, SNAP91, PACSIN3, REST, TBC1D20, RAB3D, VTN, SCAMP5, CHMP2A, CD47, PDPK1, PACSIN1, LRRTM1, APOC2, CALR, RAB27A, SYT4,
DNAJC6, SPINK13, ANXA1, CPLANE2, AHI1, EHD4, GLRA1, USE1, RAP1A, PKDCC, APOC3, RAB25, CD36, SCFD1, SYTL1, BCR, FGA, RALB, BET1L, NSF, RAB8A, PIK3CB, SYT11, RAB20, DLG4,
CSK, FCER1A, SCARB1, SYNJ1, SNCA, ATAD1, STXBP3, CRISP1, LMAN2, MAP2K2, ITGB1, PYCARD, RUFY1, SYT10, NCS1, GRIK5, RAB5B, CACNA1G, SYNJ2BP, CPLX1, MVB12A, CLTRN, MAPK3, SERPINA10, DRD2,
CNST, TGFB1, FCER1G, RAB17, ZP2, ABCA7, PPT1, PROM2, ADRA2A, LDLRAP1, APOA5, CAMK1D, STXBP6, SLAMF1, SNX4, FGR, RAP1B, ADIPOQ, PTPN1, LGI3, CCL2, CLIP3, CHMP6, STXBP1, SEC24B,
RAB40C, GATA2, MS4A2, GPC3, STON2, PCLO, RAB8B, SFRP4, C3, CCR2, RAB5A, RIMS3, ANKRD27, PLA2G6, SDCBP, VPS37B, SYT13

Set: regulation of vesicle-mediated transport
Any process that modulates the rate, frequency, or extent of vesicle-mediated transport, the directed movement of substances, either within a vesicle or in the vesicle membrane, into, out of or within a cell. (Gene Ontology, GO_0060627)
Link: http://amigo.geneontology.org/amigo/term/GO:0060627
